Curated Gene Ontology annotations of one organism
Evidence codes: EXP inferred from experiment; IDA direct assay; ISS sequence or structural similarity; TAS traceable author statement

DNA repair (biological process, GO:0006281)
- PAE1327 (Type-5 uracil-DNA glycosylase): involved in, IDA PMID:12065430
- paudg (Type-4 uracil-DNA glycosylase): involved in, IDA PMID:11399761

polyamine biosynthetic process (biological process, GO:0006596)
- speE (Polyamine aminopropyltransferase): involved in, IDA PMID:19822146

tRNA splicing, via endonucleolytic cleavage and ligation (biological process, GO:0006388)
- rtcB (tRNA-splicing ligase RtcB): involved in, IDA PMID:21209330

cytoplasm (cellular component, GO:0005737)
- PAE3409 (2-dehydropantoate 2-reductase): located in, ISS
- ogt (Methylated-DNA--protein-cysteine methyltransferase): located in, ISS

proteasome core complex, alpha-subunit complex (cellular component, GO:0019773)
- psmA (Proteasome subunit alpha): part of, ISS

2-dehydropantoate 2-reductase activity (molecular function, GO:0008677)
- PAE3409: enables, ISS

2-isopropylmalate synthase activity (molecular function, GO:0003852)
- leuA (Probable 2-isopropylmalate synthase): enables, ISS

4 iron, 4 sulfur cluster binding (molecular function, GO:0051539)
- paudg: enables, IDA PMID:11877410

5'-deoxynucleotidase activity (molecular function, GO:0002953)
- surE1 (5'-nucleotidase SurE 1): enables, EXP PMID:12595266

5'-nucleotidase activity (molecular function, GO:0008253)
- surE1: enables, EXP PMID:12595266

G/T mismatch-specific thymine-DNA glycosylase activity (molecular function, GO:0141016)
- PAE3199 (Thymine/uracil-DNA glycosylase): enables, EXP PMID:10671447

L-malate dehydrogenase (NAD+) activity (molecular function, GO:0030060)
- mdh (Malate dehydrogenase): enables, ISS

RNA ligase (GTP) activity (molecular function, GO:0170057)
- rtcB: enables, EXP PMID:21209330; enables, ISS

RNA ligase activity (molecular function, GO:0008452)
- rtcB: enables, TAS PMID:21209330

cyclic pyranopterin monophosphate synthase activity (molecular function, GO:0061799)
- moaC (Probable cyclic pyranopterin monophosphate synthase): enables, ISS

deaminated base DNA N-glycosylase activity (molecular function, GO:0097506)
- PAE1327: enables, IDA PMID:12065430

deoxyribose-phosphate aldolase activity (molecular function, GO:0004139)
- deoC (Deoxyribose-phosphate aldolase): enables, EXP PMID:17905878

glucose-6-phosphate isomerase activity (molecular function, GO:0004347)
- pgi/pmi (Bifunctional phosphoglucose/phosphomannose isomerase): enables, EXP PMID:15290326

mannose-6-phosphate isomerase activity (molecular function, GO:0004476)
- pgi/pmi: enables, EXP PMID:15290326

methylated-DNA-[protein]-cysteine S-methyltransferase activity (molecular function, GO:0003908)
- ogt: enables, ISS

ribonucleoside triphosphate phosphatase activity (molecular function, GO:0017111)
- PAE2808 (Probable inosine/xanthosine triphosphatase): enables, ISS

thermospermine synthase activity (molecular function, GO:0010487)
- speE: enables, IDA PMID:19822146

uracil DNA N-glycosylase activity (molecular function, GO:0004844)
- paudg: enables, IDA PMID:11399761

Organism: Pyrobaculum aerophilum str. IM2
